# Small anterior fontanelle

Organism: Homo sapiens
Source: Human Phenotype Ontology gene annotations

Abnormally decreased size of the anterior fontanelle with respect to age-dependent norms.

Genes with this phenotype in their diseases (10):
- EBP (EBP cholestenol delta-isomerase): MEND syndrome (OMIM:300960, 1/1)
- ORC1 (origin recognition complex subunit 1): Meier-Gorlin syndrome 1 (OMIM:224690)
- ATR (ATR checkpoint kinase): Seckel syndrome 1 (OMIM:210600)
- SLC25A19 (solute carrier family 25 member 19): Amish lethal microcephaly (OMIM:607196, 1/1)
- MYCN (MYCN proto-oncogene, bHLH transcription factor): Feingold syndrome type 1 (OMIM:164280)
- HYMAI (hydatidiform mole associated and imprinted): Paternal uniparental disomy of chromosome 6 syndrome (ORPHA:96191, very frequent)
- RNU4ATAC (RNA, U4atac small nuclear): microcephalic osteodysplastic primordial dwarfism type I (OMIM:210710, 1/10)
- NFASC (neurofascin): neurodevelopmental disorder with central and peripheral motor dysfunction (OMIM:618356, 1/1)
- VARS1 (valyl-tRNA synthetase 1): neurodevelopmental disorder with microcephaly, seizures, and cortical atrophy (OMIM:617802, 1/2)
- PLAGL1 (PLAG1 like zinc finger 1): Paternal uniparental disomy of chromosome 6 syndrome (ORPHA:96191, very frequent)

Identifier: HP:0000237
Synonyms: Small anterior fontanel; Small forehead fontanel
Parent terms: is a Abnormal anterior fontanelle morphology
